# PDZK1

Organism: Homo sapiens
Source: miEAA, miRTarBase mature

microRNAs (2):
hsa-miR-148b-3p hsa-miR-9-5p
